Occupational Diseases
Homo sapiens, Rat Genome Database disease ontology annotations

Diseases caused by factors involved in one's employment.

Identifier: DOID:9005463
Synonyms: Occupational Disease; Occupational Illnesse; Occupational Illnesses
Parent terms: is a disease
Child terms with annotated genes: advanced sleep phase syndrome (9); occupational asthma (17); pneumoconiosis (111); bird fancier's lung (5); occupational dermatitis (9); persian gulf syndrome (1); Agricultural Workers' Diseases (3)
Evidence codes: EXP inferred from experiment; IEP expression pattern

Genes annotated directly (13):
- PON1 (paraoxonase 1): EXP from CTD PMID:22800774
- TIMP2 (TIMP metallopeptidase inhibitor 2): EXP from CTD PMID:24142982
- BRCC3 (BRCA1/BRCA2-containing complex subunit 3): IEP PMID:24973494
- PIGA (phosphatidylinositol glycan anchor biosynthesis class A): EXP from CTD PMID:37271276
- XRCC1 (X-ray repair cross complementing 1): EXP from CTD PMID:15612468
- CYP2D6 (cytochrome P450 family 2 subfamily D member 6 (gene/pseudogene)): EXP from CTD PMID:16737584
- CARD8 (caspase recruitment domain family member 8): EXP from CTD PMID:24142982
- CYP1A1 (cytochrome P450 family 1 subfamily A member 1): EXP from CTD PMID:16737584
- MPO (myeloperoxidase): EXP from CTD PMID:15576619
- NQO1 (NAD(P)H quinone dehydrogenase 1): EXP from CTD PMID:15576619
- TGFB1 (transforming growth factor beta 1): EXP from CTD PMID:24142982
- ERCC2 (ERCC excision repair 2, TFIIH core complex helicase subunit): EXP from CTD PMID:16889696
- ALB (albumin): EXP from CTD PMID:23791970

Further genes annotated to more specific terms (144):
AANAT ACAN ACE AGER AHR ALDH2 ALG11 AOC2 ARG1 ARHGAP22 ARPC2 ASAH1 ATF6 ATP1A4 ATR BDKRB2 BHLHE40 BTNL2 C3 CA1 CA3 CAT CAV1 CCDC180 CCL2
CCL7 CCR5 CD28 CD36 CDH17 CDH23 CFD CHIA CHIT1 CLCA1 CPM CRY1 CSF2 CSNK1D CTLA4 CTNNA3 CTSS CYP2E1 DDIT3 EGR1 ELN ENOPH1 EPHB4 EPHX1 FBXL9P
FCHO1 FLACC1 FNBP1P1 FOXP3 FTO GC GCLM GSTM1 GSTT1 H3-4 HERC2 HLA-B HLA-DMA HLA-DOA HLA-DPB1 HLA-DPB2 HLA-DQB1 HLA-DRB1 HLA-E HMOX1 HNRNPA3 HS3ST6 HSPA1B HSPA1L HSPA5
IFT88 IL10 IL12B IL13 IL17A IL17F IL1A IL1B IL1RN IL27RA IL2RA IL4 IL5 IL6 JUN KIF3A KNG1 LOX LPCAT1 MARCO MDM4 MMP13 MOXD1 MT-CO2 MUC1
NAT1 NAT2 NFIL3 NLRP3 NOS2 NPM1 NUP35 OVGP1 PDZRN4 PER2 PER3 PLA2G4A PRDX1 PRDX2 PRKCA PRKCB PRKD1 PRXL2B PSMB9 PTEN PTGS1 PTGS2 PTPRZ1 RBM26 RORC
RTEL1 SCD5 SERPINA1 SPARC SPNS1 SPP1 STING1 TAP1 TAP2 TENM3 TERT TICAM1 TIMELESS TMPRSS3 TNC TNF TNFRSF1A TNFRSF1B TPM4
